Organism: Homo sapiens
Source: DisGeNET, curated associations
Class: Cell or Molecular Dysfunction

Associated genes (8):
- KIF11 (kinesin family member 11): score 0.30; CTD; 1 papers
- PPP2R2A (protein phosphatase 2 regulatory subunit Balpha): score 0.30; CTD; 1 papers
- PPP2R5C (protein phosphatase 2 regulatory subunit B'gamma): score 0.30; CTD; 1 papers
- PPP2R5E (protein phosphatase 2 regulatory subunit B'epsilon): score 0.30; CTD; 1 papers
- RPS3 (ribosomal protein S3): score 0.30; CTD; 1 papers
- AURKA (aurora kinase A): score 0.30; CTD; 1 papers
- CKAP5 (cytoskeleton associated protein 5): score 0.30; CTD; 1 papers
- LXN (latexin): score 0.30; CTD; 1 papers

Disease: Chromosomal Instability
UMLS: C1257806
